DENND6B
Homo sapiens, Harmonizome dataset Pathway Commons Protein-Protein Interactions

DENN/MADD domain containing 6B.  (NCBI Entrez Gene Database, 414918)

Link: http://www.ncbi.nlm.nih.gov/gene/414918
Set type: interacting protein
Association: protein-protein associations from low-throughput or high-throughput protein-protein interaction data
Measurement: association by data aggregation

Genes (400):
ELFN1, CNOT8, H2AZ1, CALD1, DDX55, DHX58, DUSP15, MED12L, PRG4, FAF2, CNTN5, SAMD9L, RPP30, SPANXN4, CPSF2, POLG, CTTN, ZFHX3, MUC3A, NAV3, DRAP1, PLA2G4A, RPL23A, TRRAP, ZZEF1,
EHHADH, ERP44, EXOSC1, RPL30, MUC5AC, DUX3, HADHB, SHE, KCNG3, NPTX2, CLEC11A, SLAIN2, DNAH8, ABCA9, GEMIN5, PDS5B, RABEPK, MYO1D, PGD, RFX7, AHNAK, SERTAD1, RPS16, PHF20, MAX,
ATP6V1D, EPC1, SUCLG1, WDFY3, CDC26, PIN4, RBM10, ALPK3, HMGN3, SH3RF1, LUZP1, TPP1, IL1B, TDG, EIF1AY, CSNK2A2, FN1, GTF3C4, POP4, CNOT11, RAD51AP1, SETX, CLSTN1, PRR15, DACT1,
PRR11, PHF6, BRWD1, KIF12, ELOF1, CDK5RAP2, LBX2, SQOR, TAF2, UBA52, NPC1L1, BUB1, MAP7D1, GCC1, MAGI1, PLOD2, PDLIM4, MCF2L2, TEX2, FZR1, LGALS7B, ETV6, TRPM1, MAST4, ZNF239,
IFRD2, SACS, ZC3H18, TNPO1, CALCOCO2, TTLL7, PML, ZNF703, XYLT1, FGF12, AMMECR1L, CCM2L, HOXA10, NCOR2, KIF20B, GFPT1, TENM2, APP, H1-1, FANCM, TUBB6, CYBA, EP400, DYNC1I1, RUNX1,
AHNAK2, HIRA, DDX24, FRMD6, DPM1, AIFM2, NAIP, ITGAL, UBD, ZNF541, NOMO2, KDM4D, ZNF740, HK1, CHAF1B, AP4B1, CEP55, TXN, CALU, CYP2U1, PADI2, SNX19, PPARG, MCTP2, ZNF106,
ARFGAP1, OTUD4, CCNB3, ACTC1, IPPK, ETV3, PRRC2A, CKAP4, CNOT4, DNAJC8, TMEM252, UBA1, ANLN, KIAA0319, KLF3, SYNE1, PCBP2, RPS21, ZBTB18, ERBIN, MRPL14, MFHAS1, MYC, NUP98, GSK3B,
MRGBP, ASXL1, MIDEAS, RBM39, ST6GALNAC6, OPHN1, EBAG9, TMEM131L, FOXC2, SNRPD2, ATP5F1C, CLIP4, TRIM44, RBFA, SART3, FAM117B, BRD10, DNAJB12, CACNA1G, C4A, SGO2, LGALS1, TMPRSS11A, INTS3, MAPKAPK3,
FZD10, FOSL2, SPRR4, EPB41L4A, PDAP1, PDHA2, RPS28, CSMD2, ARG1, OBSCN, RRM1, ANAPC15, MAP3K5, CAVIN3, PRKAR1B, KANK2, PPA2, CENPV, PITX2, PREX2, NCOR1, HMGB2, IMMT, SEC11C, RPS27L,
WIPF1, LOX, NOC2L, QPCTL, RPL39L, MAP1A, C1orf35, USP48, ABRA, CCNG1, NOL7, WDR5, YAF2, ABCA1, MTRF1, SUPT16H, KANSL2, SRSF5, DIRAS2, TMA7, DEXI, VCY, CTBP1, RAD50, H2AC4,
PSMD2, BAHCC1, SBNO2, ACACB, TNS2, RPS2, TUBB3, NR4A1, RALGAPA1, TNFRSF18, IL16, TUBA4A, VRK1, RAB11FIP5, H3-3A, RPRD2, IGF2BP2, SPATA31H1, CCDC28A, LCN12, MYO18A, UQCRFS1, HYCC2, SRP19, MCM4,
UBE2S, TNR, PALD1, POLR3A, TBC1D22B, INSM1, ABCB1, TBL2, HSPB1, TRAK1, SMARCA5, PSMA3, SPC24, CDC42EP1, MAP2, RAG1, SRSF9, KALRN, ATM, RRP1B, TUFM, MAP3K7, RIMS2, NCBP3, PKM,
ZNF354B, FLNA, AURKA, TRAP1, TPH1, ZC3H7B, ADNP, SIPA1L3, SNRPF, CBFB, PTBP1, SDF4, ZBTB40, NOPCHAP1, ATP5PO, PLEKHH1, NRDC, HCFC2, CSF1, UBTF, ARID5B, USP36, CEP170, HOXB5, RPL26L1,
MAP3K1, HSD17B4, DDX51, PSMC1, SLC25A10, C8orf33, MATN4, KMT2A, SUCLG2, KARS1, ARID4B, BICRA, ADAMTS20, AGPAT1, JUN, SPACA9, MIB1, HNRNPC, RBFOX2, CTR9, GABRR1, DDX47, H2BC14, FOS, HRAS,
RPL29, PPP2R3B, SHANK2, AGK, USP10, CFAP91, MSL3, LRP1B, MRTFA, GLIPR2, CROCC, CFL1, NOP16, AJAP1, POLB, NPR1, FASTKD1, SMTN, MAGEB10, PFDN2, FRMPD4, DYNC1LI1, RUNX2, OTUD6B, GPR158,
PCLO, SMC6, CYREN, ZNF586, KLF10, SMYD4, RPL22, DIP2B, DYNLRB1, MAPKAPK5, NFIL3, CDV3, LIMS1, TERF1, SERPINH1, GARIN6, ACACA, PSMD4, TRABD2A, PPIP5K2, SDHA, BPTF, FERMT3, DENND3, XKRX
